Organism: Homo sapiens
Source: Probes & Drugs

Targets (71):
- FRK (fyn related Src family tyrosine kinase): biochemical pActivity 8.0
- SRMS (src-related kinase lacking C-terminal regulatory tyrosine and N-terminal myristylation sites): biochemical pActivity 6.0
- STK17A (serine/threonine kinase 17a): biochemical pActivity 6.5
- MARK3 (microtubule affinity regulating kinase 3): biochemical pActivity 6.5
- CAMK2G (calcium/calmodulin dependent protein kinase II gamma): biochemical pActivity 6.5
- MAP4K2 (mitogen-activated protein kinase kinase kinase kinase 2): biochemical pActivity 7.1
- IGF1R (insulin like growth factor 1 receptor): biochemical pActivity 5.9
- CDK5 (cyclin dependent kinase 5): biochemical pActivity 7.1
- STK3 (serine/threonine kinase 3): biochemical pActivity 6.4
- PKN2 (protein kinase N2): biochemical pActivity 7.0
- PHKG2 (phosphorylase kinase catalytic subunit gamma 2): biochemical pActivity 5.4
- TYK2 (tyrosine kinase 2): biochemical pActivity 6.8
- ITK (IL2 inducible T cell kinase): biochemical pActivity 6.4
- CDK2 (cyclin dependent kinase 2): biochemical pActivity 7.0
- RET (ret proto-oncogene): biochemical pActivity 6.8
- PRKCD (protein kinase C delta): biochemical pActivity 5.4
- CSNK2A1 (casein kinase 2 alpha 1): biochemical pActivity 5.3
- NEK4 (NIMA related kinase 4): biochemical pActivity 6.1
- FER (FER tyrosine kinase): biochemical pActivity 6.0
- KDR (kinase insert domain receptor): biochemical pActivity 7.2
- EPHA2 (EPH receptor A2): biochemical pActivity 6.7
- CSNK1G1 (casein kinase 1 gamma 1): biochemical pActivity 5.4
- MAP3K20 (mitogen-activated protein kinase kinase kinase 20): biochemical pActivity 5.6
- BRSK1 (BR serine/threonine kinase 1): biochemical pActivity 6.4
- PRKCG (protein kinase C gamma): biochemical pActivity 5.2
- IRAK1 (interleukin 1 receptor associated kinase 1): biochemical pActivity 6.3
- JAK2 (Janus kinase 2): biochemical pActivity 8.3
- CLK2 (CDC like kinase 2): biochemical pActivity 6.7
- SLK (STE20 like kinase): biochemical pActivity 6.6
- NTRK2 (neurotrophic receptor tyrosine kinase 2): biochemical pActivity 6.8
- PDPK1 (3-phosphoinositide dependent protein kinase 1): biochemical pActivity 6.4
- SYK (spleen associated tyrosine kinase): biochemical pActivity 7.2
- FLT4 (fms related receptor tyrosine kinase 4): biochemical pActivity 7.6
- CLK4 (CDC like kinase 4): biochemical pActivity 7.0
- NTRK3 (neurotrophic receptor tyrosine kinase 3): biochemical pActivity 8.3
- LYN (LYN proto-oncogene, Src family tyrosine kinase): biochemical pActivity 7.4
- DYRK1A (dual specificity tyrosine phosphorylation regulated kinase 1A): biochemical pActivity 5.8
- MARK2 (microtubule affinity regulating kinase 2): biochemical pActivity 6.3
- ERBB4 (erb-b2 receptor tyrosine kinase 4): biochemical pActivity 5.6
- CAMK2B (calcium/calmodulin dependent protein kinase II beta): biochemical pActivity 5.8
- CAMK2D (calcium/calmodulin dependent protein kinase II delta): biochemical pActivity 6.3
- EGFR (epidermal growth factor receptor): biochemical pActivity 5.9
- AURKB (aurora kinase B): biochemical pActivity 7.8
- MAP4K4 (mitogen-activated protein kinase kinase kinase kinase 4): biochemical pActivity 6.6
- GSK3B (glycogen synthase kinase 3 beta): biochemical pActivity 6.3
- CSNK1G2 (casein kinase 1 gamma 2): biochemical pActivity 5.6
- JAK3 (Janus kinase 3): biochemical pActivity 8.1
- PRKD3 (protein kinase D3): biochemical pActivity 5.9
- TAOK1 (TAO kinase 1): biochemical pActivity 6.5
- PRKAA1 (protein kinase AMP-activated catalytic subunit alpha 1): biochemical pActivity 6.4
- ROCK2 (Rho associated coiled-coil containing protein kinase 2): biochemical pActivity 5.5
- AURKA (aurora kinase A): biochemical pActivity 6.9
- SRC (SRC proto-oncogene, non-receptor tyrosine kinase): biochemical pActivity 7.2
- MAP4K5 (mitogen-activated protein kinase kinase kinase kinase 5): biochemical pActivity 6.3
- FGFR1 (fibroblast growth factor receptor 1): biochemical pActivity 7.1
- FYN (FYN proto-oncogene, Src family tyrosine kinase): biochemical pActivity 7.2
- CDK1 (cyclin dependent kinase 1): biochemical pActivity 6.7
- PRKD2 (protein kinase D2): biochemical pActivity 5.7
- NTRK1 (neurotrophic receptor tyrosine kinase 1): biochemical pActivity 7.0
- DCLK1 (doublecortin like kinase 1): biochemical pActivity 5.6
- RPS6KA3 (ribosomal protein S6 kinase A3): biochemical pActivity 5.9
- HIPK4 (homeodomain interacting protein kinase 4): biochemical pActivity 5.9
- LCK (LCK proto-oncogene, Src family tyrosine kinase): biochemical pActivity 7.0
- SRPK1 (SRSF protein kinase 1): biochemical pActivity 5.4
- MINK1 (misshapen like kinase 1): biochemical pActivity 5.7
- SGK2 (serum/glucocorticoid regulated kinase 2): biochemical pActivity 5.4
- ALK (ALK receptor tyrosine kinase): biochemical pActivity 7.1
- ROS1 (ROS proto-oncogene 1, receptor tyrosine kinase): biochemical pActivity 8.1
- GSK3A (glycogen synthase kinase 3 alpha): biochemical pActivity 6.2
- MAPK9 (mitogen-activated protein kinase 9): biochemical pActivity 5.5
- IRAK4 (interleukin 1 receptor associated kinase 4): biochemical pActivity 5.9

Compound: PD243305
